agammaglobulinemia 7
Homo sapiens, Alliance of Genome Resources disease annotations

An agammaglobulinemia that has material basis in homozygous mutation in the PIK3R1 gene on chromosome 5q13.

Identifier: DOID:0081139
Synonyms: Agammaglobulinemia 7, Autosomal Recessive; AGAMMAGLOBULINEMIA, AUTOSOMAL RECESSIVE, DUE TO PIK3R1 DEFECT; AGM7
Parent terms: is a autosomal recessive disease; is a agammaglobulinemia
Evidence codes: IAGP association of genotype and phenotype

Associated genes (1):
- PIK3R1 (phosphoinositide-3-kinase regulatory subunit 1): implicated, IAGP
